Gene set: Keep out Signal: LTF Inhibits Neutrophil Recruitment and Inflammation
Species: Homo sapiens
Database: Enrichr library Elsevier Pathway Collection
Set type: genes taking part in a curated pathway
Resource: http://www.transgene.ru/disease-pathways/

Genes (14):
IL6, RPS19, IL10, TNF, CSF2, CXCL8, IL1B, TGFB1, REL, LTF, CEBPA, IL4, CCL2, C5AR1
